Organism: Homo sapiens
Source: Harmonizome dataset GeneRIF Biological Term Annotations
Set type: biological term
Association: gene-biological term associations from literature-supported statements describing functions of genes
Measurement: association by literature curation

Genes (75):
PTPRZ1, PIK3CG, GPR50, STAT3, WASF1, ILK, MAPK9, FGF2, PDE4A, CDKN1B, TNFRSF10B, HGF, EBAG9, SCG2, SCN2A, PTN, VDR, TP53, TIMP1, POMC, MYOCD, SFRP2, ELN, SMAD7, CAV1,
AKT1, TGFB1, CCN2, EGFR, MMP2, TAC1, PTGS1, CDKN1C, VEGFA, SNAI2, CCNA2, HYI, RGMA, COL1A2, TGFB1I1, AGTR1, TLR4, DIABLO, DCN, TPSAB1, CDKN1A, MMP9, SPP1, MMP1, ACE,
IL6, HLA-B, HIF1A, ACTA2, NREP, CSPG4, PTGS2, TIMP2, TGFBR2, MAPK8, PTEN, SMAD1, AGTR2, PLAUR, SKP2, MC1R, FGF7, NRG1, PIK3CA, OPRM1, CXADR, CTNNB1, CTSK, TGFB2, SERPINB5

Gene list: scar
